organic acid metabolic process
Homo sapiens, miEAA, miRPathDB GO Biological process mature

microRNAs (15):
hsa-miR-199a-3p hsa-miR-324-5p hsa-miR-199a-5p hsa-miR-125b-5p hsa-miR-125a-5p hsa-miR-200a-3p hsa-miR-22-3p hsa-miR-615-3p hsa-miR-33a-5p hsa-miR-155-5p hsa-miR-92a-3p hsa-miR-3177-3p hsa-miR-193b-3p hsa-miR-331-3p hsa-miR-6716-3p
